Organism: Homo sapiens
Source: Harmonizome dataset CTD Gene-Chemical Interactions
Set type: chemical
Association: gene-chemical associations by manual literature curation
Measurement: association by literature curation

Genes (22):
- FSHB (follicle stimulating hormone subunit beta)
- NCOR1 (nuclear receptor corepressor 1)
- CREBBP (CREB binding lysine acetyltransferase)
- NCOA2 (nuclear receptor coactivator 2)
- KLK3 (kallikrein related peptidase 3)
- EGF (epidermal growth factor)
- NOS2 (nitric oxide synthase 2)
- CCR1 (C-C motif chemokine receptor 1)
- PRL (prolactin)
- APOA2 (apolipoprotein A2)
- PGR (progesterone receptor)
- LHB (luteinizing hormone subunit beta)
- TFRC (transferrin receptor)
- APOA1 (apolipoprotein A1)
- IGF1 (insulin like growth factor 1)
- CCR5 (C-C motif chemokine receptor 5)
- AR (androgen receptor)
- KLK2 (kallikrein related peptidase 2)
- CRP (C-reactive protein)
- NCOA1 (nuclear receptor coactivator 1)
- PA2G4 (proliferation-associated 2G4)
- CXCR3 (C-X-C motif chemokine receptor 3)

Gene list: Cyproterone Acetate
A chlorinated steroid that has formula C24H29ClO4. (Chemical Entities of Biological Interest Ontology, CHEBI_50743)
Link: http://ctdbase.org/detail.go?type=chem&acc=D017373
